ACACB
Homo sapiens, miEAA, miRTarBase mature

microRNAs (14):
hsa-miR-148b-3p hsa-miR-425-5p hsa-miR-4252 hsa-miR-4793-3p hsa-miR-508-5p hsa-miR-544a hsa-miR-596 hsa-miR-6076 hsa-miR-6512-3p hsa-miR-6720-5p hsa-miR-6797-3p hsa-miR-6849-3p hsa-miR-766-3p hsa-miR-7703
